Tesmilifene
Homo sapiens, DSigDB

Evidence: PubChem bioassay activity

Targets (5):
- TDP1 (tyrosyl-DNA phosphodiesterase 1): Potency 21.136 uM; Potency 23.715 uM
- GMNN (geminin DNA replication inhibitor): Potency 23.715 uM
- CYP2C9 (cytochrome P450 family 2 subfamily C member 9): Potency 15.8489 uM
- CYP1A2 (cytochrome P450 family 1 subfamily A member 2)
- CYP2C19 (cytochrome P450 family 2 subfamily C member 19): Potency 15.8489 uM
